Gene list: Coxarthrosis COX ARTHROSIS
Species: Homo sapiens
Database: Enrichr library UK Biobank GWAS v1
Set type: genes mapped to variants associated with a trait
Resource: https://www.ukbiobank.ac.uk/tag/gwas/

Genes (22):
- LMX1B (LIM homeobox transcription factor 1 beta)
- SLC30A10 (solute carrier family 30 member 10)
- COLGALT2 (collagen beta(1-O)galactosyltransferase 2)
- IL11 (interleukin 11)
- TRIM32 (tripartite motif containing 32)
- FILIP1 (filamin A interacting protein 1)
- C8orf34 (chromosome 8 open reading frame 34)
- SFMBT1 (Scm like with four mbt domains 1)
- TNC (tenascin C)
- MLXIP (MLX interacting protein)
- ACVRL1 (activin A receptor like type 1)
- NR4A3 (nuclear receptor subfamily 4 group A member 3)
- RUNX2 (RUNX family transcription factor 2)
- TGFA (transforming growth factor alpha)
- SUPT3H (SPT3 homolog, SAGA and STAGA complex component)
- CHST3 (carbohydrate sulfotransferase 3)
- UFM1 (ubiquitin fold modifier 1)
- ARL17B (ARF like GTPase 17B)
- NACA2 (nascent polypeptide associated complex subunit alpha 2)
- CRHR1 (corticotropin releasing hormone receptor 1)
- BMP5 (bone morphogenetic protein 5)
- KLHL42 (kelch like family member 42)
